# TT2609C02 THYROID

Organism: Homo sapiens
Source: Enrichr library Cancer Cell Line Encyclopedia
Set type: genes highly expressed in a cancer cell line relative to other lines
Resource: https://portals.broadinstitute.org/ccle/home

Genes (62):
MARCHF4 ADGRG2 ANKRD1 BDKRB1 CACNG4 CEP164 CFAP299 CHRNA9 CUL4B EPHA3 FCER1G FGF5 FZD1 GABBR2 GALR2 GARIN2 GPR183 HIC1 IDO1 KCNQ5 LINC00460 LOC100506497 LOC100507065 LOC152225 LOC284576
M1AP MAP1LC3C MAPKAP1 MCF2 MRPS23 NEFL NGEF NHLRC2 NKX2-1 NPAS3 NRP2 OLFML2B PAX9 PBX3 PCDH7 PPP1R1C PTPRB RGS1 RMST RPH3AL RPS6KA3 RSPO2 SEMA3E SFTA3 SHROOM4
SRP68 SUCNR1 SULF1 TEX36 TMPRSS15 TRIM55 TRPC4 TTLL11 TTTY14 UNC5C ZNF474 ZPLD1
